Spirits intake 100730
Homo sapiens, Enrichr library UK Biobank GWAS v1

Set type: genes mapped to variants associated with a trait
Resource: https://www.ukbiobank.ac.uk/tag/gwas/

Genes (57):
- PCDH11X (protocadherin 11 X-linked)
- TMEM18 (transmembrane protein 18)
- TMEM132D (transmembrane protein 132D)
- BTRC (beta-transducin repeat containing E3 ubiquitin protein ligase)
- TEX14 (testis expressed 14, intercellular bridge forming factor)
- KLF12 (KLF transcription factor 12)
- CMPK2 (cytidine/uridine monophosphate kinase 2)
- TYR (tyrosinase)
- PJVK (pejvakin)
- MSL3 (MSL complex subunit 3)
- EIF4G3 (eukaryotic translation initiation factor 4 gamma 3)
- SH2D4A (SH2 domain containing 4A)
- CGRRF1 (cell growth regulator with ring finger domain 1)
- CAMTA1 (calmodulin binding transcription activator 1)
- NT5M (5',3'-nucleotidase, mitochondrial)
- PPP1R3C (protein phosphatase 1 regulatory subunit 3C)
- SLC8A3 (solute carrier family 8 member A3)
- DMRTA2 (DMRT like family A2)
- DMRTA1 (DMRT like family A1)
- GABRG3 (gamma-aminobutyric acid type A receptor subunit gamma3)
- NELL1 (neural EGFL like 1)
- AKT3 (AKT serine/threonine kinase 3)
- KCNT2 (potassium sodium-activated channel subfamily T member 2)
- CACNG5 (calcium voltage-gated channel auxiliary subunit gamma 5)
- KCNH5 (potassium voltage-gated channel subfamily H member 5)
- IL21R (interleukin 21 receptor)
- GSR (glutathione-disulfide reductase)
- CRPPA (CDP-L-ribitol pyrophosphorylase A)
- GRM1 (glutamate metabotropic receptor 1)
- TOP2A (DNA topoisomerase II alpha)
- DNAJC15 (DnaJ heat shock protein family (Hsp40) member C15)
- IRX5 (iroquois homeobox 5)
- GRIA1 (glutamate ionotropic receptor AMPA type subunit 1)
- AMPD3 (adenosine monophosphate deaminase 3)
- MAGEC2 (MAGE family member C2)
- SMLR1 (small leucine rich protein 1)
- FGFR4 (fibroblast growth factor receptor 4)
- PARD3B (par-3 family cell polarity regulator beta)
- NSUN5 (NOP2/Sun RNA methyltransferase 5)
- RAB38 (RAB38, member RAS oncogene family)
- SPANXN4 (SPANX family member N4)
- GPC3 (glypican 3)
- EVPLL (envoplakin like)
- GALNT1 (polypeptide N-acetylgalactosaminyltransferase 1)
- TEX36 (testis expressed 36)
- ZNF385B (zinc finger protein 385B)
- CTNNA2 (catenin alpha 2)
- EFNA5 (ephrin A5)
- CALN1 (calneuron 1)
- GCLC (glutamate-cysteine ligase catalytic subunit)
- GEMIN8 (gem nuclear organelle associated protein 8)
- CDC5L (cell division cycle 5 like)
- RGS22 (regulator of G protein signaling 22)
- SYNGR3 (synaptogyrin 3)
- ATXN1 (ataxin 1)
- SORCS1 (sortilin related VPS10 domain containing receptor 1)
- PTPRU (protein tyrosine phosphatase receptor type U)
